Organism: Mus musculus
Source: miEAA, miRWalk GO mature

microRNAs (14):
mmu-miR-301b-3p, mmu-miR-340-5p, mmu-let-7e, mmu-miR-124-3p, mmu-let-7e-5p, mmu-miR-375-3p, mmu-miR-223-3p, mmu-miR-26a-5p, mmu-miR-15a-5p, mmu-miR-17-5p, mmu-miR-9-5p, mmu-miR-425-5p, mmu-miR-324-3p, mmu-miR-758-3p

microRNA set: GO0050727 regulation of inflammatory response
